Gene set: Carcinoma, Lobular
Species: Homo sapiens
Database: Enrichr library DisGeNET
Set type: genes associated with a disease
Resource: https://www.disgenet.org

Genes (57):
- ABCB1 (ATP binding cassette subfamily B member 1)
- AGTR1 (angiotensin II receptor type 1)
- AGTR2 (angiotensin II receptor type 2)
- AKAP4 (A-kinase anchoring protein 4)
- ALOX15 (arachidonate 15-lipoxygenase)
- AR (androgen receptor)
- BCAR4 (breast cancer anti-estrogen resistance 4)
- BMP7 (bone morphogenetic protein 7)
- BRCA1 (BRCA1 DNA repair associated)
- BRCA2 (BRCA2 DNA repair associated)
- CASP3 (caspase 3)
- CD34 (CD34 molecule)
- CD6 (CD6 molecule)
- CDH1 (cadherin 1)
- CHEK2 (checkpoint kinase 2)
- CITED4 (Cbp/p300 interacting transactivator with ED-rich tail 4)
- CLDN4 (claudin 4)
- EGFL7 (EGF like domain multiple 7)
- ERBB2 (erb-b2 receptor tyrosine kinase 2)
- ERBB3 (erb-b2 receptor tyrosine kinase 3)
- ESR1 (estrogen receptor 1)
- FASN (fatty acid synthase)
- FGFR1 (fibroblast growth factor receptor 1)
- GABARAP (GABA type A receptor-associated protein)
- HRNR (hornerin)
- HTC2 (hypertrichosis 2 (generalized, congenital))
- KRT5 (keratin 5)
- LMNA (lamin A/C)
- MIEN1 (migration and invasion enhancer 1)
- MMP1 (matrix metallopeptidase 1)
- MMP11 (matrix metallopeptidase 11)
- MMP2 (matrix metallopeptidase 2)
- MMP9 (matrix metallopeptidase 9)
- MUC1 (mucin 1, cell surface associated)
- MUC2 (mucin 2, oligomeric mucus/gel-forming)
- MUC5AC (mucin 5AC, oligomeric mucus/gel-forming)
- MYB (MYB proto-oncogene, transcription factor)
- MYH9 (myosin heavy chain 9)
- NFIB (nuclear factor I B)
- NKX3-1 (NK3 homeobox 1)
- NTRK3 (neurotrophic receptor tyrosine kinase 3)
- PIK3CA (phosphatidylinositol-4,5-bisphosphate 3-kinase catalytic subunit alpha)
- PLAUR (plasminogen activator, urokinase receptor)
- PLEKHA7 (pleckstrin homology domain containing A7)
- PPP1R12B (protein phosphatase 1 regulatory subunit 12B)
- PTGS2 (prostaglandin-endoperoxide synthase 2)
- PYGM (glycogen phosphorylase, muscle associated)
- S100A7 (S100 calcium binding protein A7)
- SFRP1 (secreted frizzled related protein 1)
- STAT5A (signal transducer and activator of transcription 5A)
- SULT4A1 (sulfotransferase family 4A member 1)
- TBC1D9 (TBC1 domain family member 9)
- TP53BP2 (tumor protein p53 binding protein 2)
- VEGFA (vascular endothelial growth factor A)
- VTCN1 (V-set domain containing T cell activation inhibitor 1)
- WNT5A (Wnt family member 5A)
- WWP1 (WW domain containing E3 ubiquitin protein ligase 1)
